Disease: autosomal recessive intellectual developmental disorder 58
Species: Xenopus tropicalis
Database: Alliance of Genome Resources disease annotations
Description: An autosomal recessive intellectual developmental disorder that has material basis in homozygous or compound heterozygous mutation in the ELP2 gene on chromosome 18q12.
Identifier: DOID:0081220
Synonyms: ELP2-RELATED CONDITION; ELP2-RELATED DISORDERS; INTELLECTUAL DISABILITY, AUTOSOMAL RECESSIVE 58; Mental Retardation, Autosomal Recessive 58; MRT58
Parent terms: is a autosomal recessive intellectual developmental disorder
Evidence codes: IEA electronic annotation

Associated genes (1):
- elp2 (elongator acetyltransferase complex subunit 2): implicated via orthology, IEA based on ELP2 (Hsa)
